Relations of Homo sapiens PIN4 in curated interaction databases, through Pathway Commons

PIN4 interacts with AIMP2 (BioGRID) [PMID 26344197]; ASCC2 (IntAct/BioGRID/HPRD) [PMID 16169070]; ATP6V1D (BioGRID) [PMID 35831314]; BICD2 (BioGRID) [PMID 28718761]; BRD4 (BioGRID) [PMID 35987950]; CCT5 (BioGRID) [PMID 26344197]; CEP72 (IntAct/BioGRID) [PMID 25416956, 31515488]; CHST15 (IntAct/BioGRID) [PMID 28514442, 33961781]; CSNK2A1 (HPRD) [PMID 12860119]; CSNK2A2 (BioGRID/HPRD) [PMID 12860119, 35271311]; DDX42 (BioGRID) [PMID 22939629]; DNAJC8 (BioGRID) [PMID 22939629]; DNM1 (IntAct/BioGRID/HPRD) [PMID 16169070]; DYNC1H1 (BioGRID) [PMID 26344197]; EGFR (IntAct/BioGRID) [PMID 20029029, 31980649]; EIF2B5 (BioGRID) [PMID 35271311]; EPB41 (IntAct) [PMID 17353931]; ERBB2 (IntAct/BioGRID) [PMID 31980649]; ERBB3 (IntAct/BioGRID) [PMID 31980649]; ERBB4 (IntAct/BioGRID) [PMID 31980649]; ERH (IntAct/DIP) [PMID 23236152]; EZH2 (IntAct/BioGRID/HPRD) [PMID 16169070]; FAM9B (IntAct/BioGRID) [PMID 25416956, 31515488]; FATE1 (IntAct/BioGRID) [PMID 25416956]; FBL (BioGRID/HPRD) [PMID 11960984].
PIN4 interacts with FRMD1 (IntAct/BioGRID) [PMID 27107012]; H3C1 (BioGRID) [PMID 36089195]; H3C10 (BioGRID) [PMID 36089195]; H3C11 (BioGRID) [PMID 36089195]; H3C12 (BioGRID) [PMID 36089195]; H3C2 (BioGRID) [PMID 36089195]; H3C3 (BioGRID) [PMID 36089195]; H3C4 (BioGRID) [PMID 36089195]; H3C6 (BioGRID) [PMID 36089195]; H3C7 (BioGRID) [PMID 36089195]; H3C8 (BioGRID) [PMID 36089195]; HEXIM1 (BioGRID) [PMID 29845934]; HNRNPH1 (BioGRID) [PMID 26760575]; HSDL2 (BioGRID) [PMID 35831314]; LARP7 (BioGRID) [PMID 29845934]; MAGEA11 (IntAct/BioGRID) [PMID 25416956, 32296183]; MAP4K4 (BioGRID) [PMID 35271311]; MAPT (IntAct) [PMID 35063084]; MARS1 (BioGRID) [PMID 26344197]; MEPCE (BioGRID) [PMID 29845934]; METTL13 (BioGRID) [PMID 26344197]; MPG (IntAct) [PMID 17353931]; MRPL18 (DIP) [PMID 23236152]; NDUFA2 (BioGRID) [PMID 22939629]; NDUFA7 (BioGRID) [PMID 22939629].
PIN4 interacts with NECTIN4 (DIP) [PMID 23236152]; OTUB1 (IntAct) [PMID 26752685]; PARS2 (BioGRID) [PMID 35271311]; PIP4P1 (BioGRID) [PMID 35271311]; PNMA1 (IntAct/BioGRID) [PMID 25416956]; RACGAP1 (BioGRID) [PMID 35271311]; RAD21 (BioGRID) [PMID 22939629]; RAF1 (BioGRID) [PMID 36244648]; RCL1 (BioGRID) [PMID 35271311]; RNF10 (BioGRID) [PMID 35271311]; RPS19 (BioGRID) [PMID 22939629]; RRBP1 (BioGRID) [PMID 22939629]; RTF2 (BioGRID) [PMID 26344197]; SCO2 (BioGRID) [PMID 22939629]; SEC22B (BioGRID) [PMID 35271311]; SHMT2 (BioGRID) [PMID 22658674]; SLIRP (BioGRID) [PMID 22939629]; SNRPD3 (DIP) [PMID 23236152]; SPTAN1 (IntAct/BioGRID/HPRD) [PMID 16169070]; SRPRB (BioGRID) [PMID 22939629]; SYNRG (BioGRID) [PMID 35271311]; TIMM44 (BioGRID) [PMID 22939629]; TPM1 (BioGRID) [PMID 35271311]; UBE2S (BioGRID) [PMID 22939629]; UGDH (BioGRID) [PMID 35831314].
PIN4 interacts with VDAC3 (BioGRID) [PMID 22939629]; VIRMA (BioGRID) [PMID 29507755]; WASHC2A (BioGRID) [PMID 35271311]; WDR5 (BioGRID) [PMID 33022573]; ZBTB9 (IntAct/BioGRID) [PMID 25416956, 31515488]; ZRANB1 (BioGRID) [PMID 35944360].
PIN4 is in a complex with CDK11B (CORUM) [PMID 11960984]; DHX15 (CORUM) [PMID 11960984]; GAS8 (CORUM) [PMID 11960984]; MND1 (CORUM) [PMID 11960984]; RBM28 (CORUM) [PMID 11960984]; RPL10 (CORUM) [PMID 11960984]; RPL10A (CORUM) [PMID 11960984]; RPS9 (CORUM) [PMID 11960984]; RSL1D1 (CORUM) [PMID 11960984]; TPX2 (CORUM) [PMID 11960984]; TUBA1B (CORUM) [PMID 11960984].